Gene set: Platelet calcium homeostasis
Species: Homo sapiens
Database: Harmonizome dataset Reactome Pathways 2014
Link: http://www.reactome.org/PathwayBrowser/#/R-HSA-418360
Set type: pathway

Genes (19):
ATP2A2, ATP2A3, ATP2B1, ITPR1, TRPC3, TRPC6, P2RX1, ORAI1, ITPR2, ATP2B3, SLC8A2, ATP2B2, SLC8A3, SLC8A1, STIM1, ATP2A1, TRPC7, ATP2B4, ITPR3
